Organism: Homo sapiens
Source: miEAA, miRTarBase mature

microRNAs (149):
- hsa-miR-6873-5p
- hsa-let-7i-5p
- hsa-miR-4492
- hsa-miR-1197
- hsa-miR-7847-3p
- hsa-miR-3678-3p
- hsa-miR-4500
- hsa-miR-4738-5p
- hsa-miR-4735-5p
- hsa-miR-1273h-3p
- hsa-miR-6799-5p
- hsa-miR-5699-3p
- hsa-miR-6871-5p
- hsa-miR-4644
- hsa-miR-362-3p
- hsa-miR-3665
- hsa-miR-5004-5p
- hsa-miR-6835-5p
- hsa-miR-4261
- hsa-miR-502-3p
- hsa-miR-19b-2-5p
- hsa-miR-6733-5p
- hsa-let-7a-5p
- hsa-miR-2052
- hsa-miR-4489
- hsa-miR-6895-3p
- hsa-miR-766-5p
- hsa-miR-4498
- hsa-miR-4643
- hsa-miR-92b-5p
- hsa-miR-2467-3p
- hsa-miR-6165
- hsa-miR-3149
- hsa-miR-6885-5p
- hsa-miR-590-3p
- hsa-miR-4476
- hsa-miR-6836-5p
- hsa-miR-6070
- hsa-miR-593-3p
- hsa-miR-6739-5p
- hsa-let-7c-5p
- hsa-miR-4690-5p
- hsa-miR-2355-5p
- hsa-miR-136-5p
- hsa-miR-1323
- hsa-miR-3927-3p
- hsa-miR-3934-5p
- hsa-miR-4443
- hsa-miR-501-3p
- hsa-miR-93-5p
- hsa-miR-5001-5p
- hsa-miR-4715-3p
- hsa-miR-6846-5p
- hsa-miR-214-5p
- hsa-miR-6750-5p
- hsa-miR-191-5p
- hsa-miR-765
- hsa-miR-519c-3p
- hsa-miR-519b-3p
- hsa-let-7f-5p
- hsa-miR-5681a
- hsa-miR-6083
- hsa-miR-4421
- hsa-miR-548o-3p
- hsa-miR-6847-5p
- hsa-miR-640
- hsa-miR-328-5p
- hsa-miR-20b-5p
- hsa-let-7b-5p
- hsa-miR-4684-3p
- hsa-miR-1292-5p
- hsa-let-7g-5p
- hsa-miR-448
- hsa-miR-6888-5p
- hsa-miR-6848-5p
- hsa-miR-106a-5p
- hsa-miR-8064
- hsa-miR-6872-3p
- hsa-miR-5584-5p
- hsa-miR-329-3p
- hsa-miR-4306
- hsa-miR-519a-3p
- hsa-miR-4418
- hsa-miR-3616-3p
- hsa-miR-4481
- hsa-miR-509-5p
- hsa-miR-4524a-3p
- hsa-miR-17-3p
- hsa-miR-3202
- hsa-miR-6894-5p
- hsa-miR-4745-5p
- hsa-miR-520h
- hsa-miR-6132
- hsa-miR-6735-5p
- hsa-miR-432-5p
- hsa-miR-4751
- hsa-miR-6815-3p
- hsa-miR-1247-3p
- hsa-miR-1909-3p
- hsa-miR-4446-3p
- hsa-miR-8485
- hsa-miR-7515
- hsa-miR-6818-3p
- hsa-miR-19b-1-5p
- hsa-miR-6722-3p
- hsa-miR-5192
- hsa-miR-199a-3p
- hsa-miR-185-5p
- hsa-miR-3074-3p
- hsa-miR-6510-5p
- hsa-miR-4694-5p
- hsa-miR-5580-5p
- hsa-miR-4648
- hsa-miR-411-5p
- hsa-miR-106b-5p
- hsa-miR-3153
- hsa-let-7d-5p
- hsa-miR-6879-5p
- hsa-miR-7154-3p
- hsa-miR-4632-5p
- hsa-miR-762
- hsa-miR-145-5p
- hsa-miR-98-5p
- hsa-miR-6831-5p
- hsa-miR-5091
- hsa-miR-4436b-3p
- hsa-miR-6822-5p
- hsa-miR-4775
- hsa-miR-6832-5p
- hsa-miR-519d-3p
- hsa-miR-520g-3p
- hsa-miR-17-5p
- hsa-miR-186-3p
- hsa-miR-7843-5p
- hsa-miR-6732-5p
- hsa-miR-509-3-5p
- hsa-miR-20a-5p
- hsa-miR-6720-3p
- hsa-let-7e-5p
- hsa-miR-6876-5p
- hsa-miR-3911
- hsa-miR-1224-5p
- hsa-miR-6515-5p
- hsa-miR-4779
- hsa-miR-615-3p
- hsa-miR-526b-3p
- hsa-miR-19a-5p
- hsa-miR-4458
- hsa-miR-664b-5p

microRNA set: SOCS7
